Organism: Homo sapiens
Source: ChEA3 tissue library, other lower GI
Content: genes co-expressed with the factor in samples of this tissue

Co-expressed genes (300):
ZFHX4, HMGA2, PSG7, ZNF521, PCDH18, BNC2, ZNF804A, SNRPGP12, MEST, FAT4, PCDH9, SEMA3A, COLEC10, RP11-648L3.1, ROBO1, MKX, INA, TENM3, IQCJ, CGB7, ANOS1, MPDZ, PHLDB2, DRP2, SOX11,
DSEL, PRSS35, AKAP12, CDK14, PBX3, TENM4, MTND5P15, DPYSL2, MEIS2, AC011155.1, RP11-589M4.4, ST6GALNAC3, PLAG1, KCNT2, PBX1, NID2, PSG1, FSTL1, PPP2R3A, VAT1L, ATRNL1, PCDHGB7, LRRN3, SCN8A, CGB3,
PDGFD, CGB8, PCDHGB5, CGB5, CNTN6, FIGN, KISS1, SCRN1, FBXL7, TMEM225, IL1RAPL1, SEPTIN11, PCDHGB2, IARS1, PDE1A, PEG10, RBFOX2, PTPRD, ZNF281, MPZL1, CDK6, KCNH7, GABRA5, PCDHGA11, CTD-2290P7.1,
WASF3, NECTIN3, KLF12, KIRREL1, HMGN1P2, TUSC3, TP53BP2, CALU, KCND2, PCDHGA4, GLYATL1P2, RPS15AP3, FBN1, HNRNPA1P29, NTF4, NXPH2, RP11-381E24.1, FGF7, PPM1AP1, NFU1P2, KIF26B, ZDBF2, PCDHGA9, PCDHGA3, CGA,
ASAP1, MESTP3, CTB-164L20.1, TMEFF2, TMOD2, RP11-310H4.6, COL5A2, RAB3B, HTR1B, LAMA1, F2R, CDH13, PCDHGB1, CH17-164J11.1, OR6M2P, RP11-730A19.9, ALDH1L2, PPP1R3C, SULF1, PANX1, AFAP1, GLI3, ULBP2, PRKCA, ANKRD50,
TBC1D5, SPOCK1, DPY19L2P5, RP11-19N8.2, NETO1, TPP1, CYP2F2P, DGKI, MYO1B, PDE5A, MAML2, FOXP2, KDM5B, ZBTB39, NAV1, CDON, CEP170, ARHGAP23, XPOT, CDC42EP3, OLFML2A, S1PR3, TRAM2, SH3GL3, SACS,
GSK3B, ANTXR1, EXT1, MPZ, DOCK11, APBA1, FAT3, RP11-381E24.4, BICC1, CTD-2265D6.2, PXDN, TIMP2, SYPL2, BACE1, MID2, TGFBI, IPO9, KLHL10, GJA3, GPR176, FAM167A, SCD, GLI2, MTND4P14, LTBP2,
TANC2, H2BC3, LPAR1, DDAH1, PCDHGA12, KIF3C, AJUBA, KCNK2, MDFIC, RP11-351O1.3, IGF2BP2, PCDHGA7, LAMC1, FADS1, MTRNR2L11, SERINC4, SEC31A, FAM171B, TSPYL5, LOX, VAX2, ARHGAP24, PRH1-PRR4, DLX2, PCDHGA2,
ZMAT3, CKAP5, ZEB2, RND3, RBMS3, LOXL2, MTND6P32, DUSP10, SERTAD2, DKK3, VCL, SPIRE1, SLC49A4, INSYN2B, RP11-441M10.1, SLC6A9, PLBD2, ARHGAP28, AL109923.1, SYT11, ST6GALNAC4P1, PYGO1, MAGOH3P, ST6GALNAC5, PEAR1,
GATAD2B, HCN2, AC008522.1, FNDC3A, GARS1, RHOBTB3, ASCL1, EHD3, GDF1, TPM4, ULBP3, PGAM1P10, PSD3, RP11-269G24.8, HS3ST3A1, SPRED2, FAF2, TMEM131L, CUX1, PKIA, H2AC21, DYM, CITED2, CREB3L2, ZIK1,
CALD1, CLMP, DISP1, KCTD7, NRG1, ZNF518B, KLHL29, OR2U2P, FBLN5, GAB2, SH3PXD2A, PXK, RP11-339B21.8, TMEM178B, IGFBPL1, PFN2, RAB23, RAI14, ARCN1, FAUP2, FBXO10, C1orf198, FADS2, EDA2R, CDC42BPA,
AC000078.5, UBAP2L, RECK, SRPX2, HS3ST5, SLC41A1, IRS1, SLC2A10, MAPK10, SLC7A11, MARCHF4, C14orf132, MTCL1, RNF182, TNFRSF19, GRIA4, CBL, DOCK1, HOXD13, ARHGAP31, APC, KLF7, PCDHGB3, GIT2, COL14A1

Transcription factor: BNC1 (basonuclin zinc finger protein 1)
